# SNX24

Organism: Homo sapiens
Source: Enrichr library BioPlex 2017
Set type: proteins that physically interact with the named protein or belong to its complex
Resource: http://bioplex.hms.harvard.edu/

Genes (17):
- FGFR2 (fibroblast growth factor receptor 2)
- TSSK1B (testis specific serine kinase 1B)
- LONRF2 (LON peptidase N-terminal domain and ring finger 2)
- FNBP1L (formin binding protein 1 like)
- PACS1 (phosphofurin acidic cluster sorting protein 1)
- STRN (striatin)
- CSNK1D (casein kinase 1 delta)
- SPATA46 (spermatogenesis associated 46)
- MOB4 (MOB family member 4, phocein)
- HINT1 (histidine triad nucleotide binding protein 1)
- MLLT3 (MLLT3 super elongation complex subunit)
- CSNK1E (casein kinase 1 epsilon)
- UGP2 (UDP-glucose pyrophosphorylase 2)
- GAPVD1 (GTPase activating protein and VPS9 domains 1)
- YWHAG (tyrosine 3-monooxygenase/tryptophan 5-monooxygenase activation protein gamma)
- SNX22 (sorting nexin 22)
- CSNK1A1 (casein kinase 1 alpha 1)
